GO term: Bcl3/NF-kappaB2 complex
Species: Sus scrofa
Database: Gene Ontology annotations
Description: A protein complex containing one Bcl protein and one or more copies of NF-kappaB2; formation of complexes of different stoichiometry depends on the Bcl3:NF-kappaB2 ratio, and allow Bcl3 to exert different regulatory effects on NF-kappaB2-dependent transcription.
Identifier: GO:0033257
Synonyms: Bcl3-p52 complex
Parent terms: is a I-kappaB/NF-kappaB complex
Aspect: cellular component
Evidence codes: IBA biological aspect of ancestor; IEA electronic annotation

Genes annotated directly (1):
- BCL3 (BCL3 transcription coactivator): part of, IBA; IEA
